Gene set: ttf1
Organism: Homo sapiens
Source: Harmonizome dataset GeneRIF Biological Term Annotations
Set type: biological term
Association: gene-biological term associations from literature-supported statements describing functions of genes
Measurement: association by literature curation
transcription termination factor, RNA polymerase I. This gene encodes a transcription termination factor that is localized to the nucleolus and plays a critical role in ribosomal gene transcription. The encoded protein mediates the termination of RNA polymerase I transcription by binding to Sal box terminator elements downstream of pre-rRNA coding regions. Alternatively spliced transcript variants encoding multiple isoforms have been observed for this gene. This gene shares the symbol/alias 'TFF1' with another gene, NK2 homeobox 1, also known as thyroid transcription factor 1, which plays a role in the regulation of thyroid-specific gene expression. [provided by RefSeq, Apr 2011] (NCBI Entrez Gene Database, 7270)

Genes (44):
- PARP2 (poly(ADP-ribose) polymerase 2)
- SMARCE1 (SWI/SNF related BAF chromatin remodeling complex subunit E1)
- POU5F1 (POU class 5 homeobox 1)
- SFTPA2 (surfactant protein A2)
- PAX8 (paired box 8)
- MDM2 (MDM2 proto-oncogene)
- TTF1 (transcription termination factor 1)
- EGFR (epidermal growth factor receptor)
- NCAM1 (neural cell adhesion molecule 1)
- SFTPA1 (surfactant protein A1)
- FN1 (fibronectin 1)
- SMAD3 (SMAD family member 3)
- OCLN (occludin)
- KRT5 (keratin 5)
- ETV5 (ETS variant transcription factor 5)
- SDC1 (syndecan 1)
- ALK (ALK receptor tyrosine kinase)
- CEACAM3 (CEA cell adhesion molecule 3)
- TG (thyroglobulin)
- VIM (vimentin)
- SYP (synaptophysin)
- POU3F2 (POU class 3 homeobox 2)
- SLC26A4 (solute carrier family 26 member 4)
- SFTPB (surfactant protein B)
- NAPSA (napsin A aspartic peptidase)
- TNF (tumor necrosis factor)
- SFTPC (surfactant protein C)
- CHGA (chromogranin A)
- NR3C1 (nuclear receptor subfamily 3 group C member 1)
- NKX2-1 (NK2 homeobox 1)
- MUC16 (mucin 16, cell surface associated)
- TP63 (tumor protein p63)
- NKX2-8 (NK2 homeobox 8)
- KRAS (KRas proto-oncogene, GTPase)
- LGALS3 (galectin 3)
- PTTG1 (PTTG1 regulator of sister chromatid separation, securin)
- GATA3 (GATA binding protein 3)
- CDX2 (caudal type homeobox 2)
- CDKN2A (cyclin dependent kinase inhibitor 2A)
- CEBPB (CCAAT enhancer binding protein beta)
- EP300 (EP300 lysine acetyltransferase)
- PAX9 (paired box 9)
- MIR365A (microRNA 365a)
- FOXA2 (forkhead box A2)
